Phenotype: Subpulmonary stenosis
Species: Homo sapiens
Database: Human Phenotype Ontology gene annotations
Description: A cardiovascular malformation associated with narrowing of the outflow tract of the right ventricle immediately below the pulmonary valve.
Identifier: HP:0034348
Synonyms: Infundibular pulmonary stenosis; Infundibular pulmonic stenosis; Subvalvar pulmonary stenosis; Subvalvar pulmonic stenosis; Subvalvular pulmonary stenosis; Subvalvular pulmonic stenosis
Parent terms: is a Pulmonic stenosis

Genes with this phenotype in their diseases (1):
- PLD1 (phospholipase D1): cardiac valvular defect, developmental (OMIM:212093, 2/6)
